# autosomal recessive limb-girdle muscular dystrophy type 2B

Organism: Rattus norvegicus
Source: Rat Genome Database disease ontology annotations
Evidence codes: ISO sequence orthology; ISS sequence or structural similarity

An autosomal recessive limb-girdle muscular dystrophy that has material basis in homozygous or compound heterozygous mutation in the gene encoding the skeletal muscle protein dysferlin (DYSF) on chromosome 2p13.

Genes annotated directly (6):
- Dysf (dysferlin): ISO from OMIM; ISO from ClinVar PMID:10766988; ISO from CTD PMID:15535137; 1 more
- Fbn2 (fibrillin 2): ISO from ClinVar PMID:16199547; ISO from ClinVar PMID:25326637
- Lmna (lamin A/C): ISO from ClinVar PMID:18585512
- Msh6 (mutS homolog 6): ISO from ClinVar PMID:25326637
- Ttn (titin): ISO from ClinVar PMID:25741868
- Vdr (vitamin D receptor): ISO PMID:27558075

Identifier: DOID:0110276
Synonyms: LGMD2B; LGMD3; limb-girdle muscular dystrophy due to dysferlin deficiency; LIMB-GIRDLE MUSCULAR DYSTROPHY, TYPE 2B; Muscular dystrophy, limb-girdle, type 3
Parent terms: is a autosomal recessive limb-girdle muscular dystrophy
